HB51 (AT5G03790) (part 3 of 5)
Arabidopsis thaliana, AGRIS AtRegNet

DAP-seq targets, PMID 27203113, continued:
AT3G29785, AT3G29792, AT3G29797, AT3G29800, AT3G29820, AT3G29830, AT3G29970, AT3G30110, AT3G30122, AT3G30145, AT3G30147, AT3G30150, AT3G30170, AT3G30183, AT3G30190, AT3G30211, AT3G30213, AT3G30214, AT3G30220, AT3G30300, AT3G30310, AT3G30335, AT3G30360, AT3G30370, AT3G30380,
AT3G30391, AT3G30460, AT3G30510, AT3G30560, AT3G30570, AT3G30580, AT3G30600, AT3G30685, AT3G30690, AT3G30705, AT3G30715, AT3G30721, AT3G30724, AT3G30730, AT3G30755, AT3G30778, AT3G30790, AT3G30803, AT3G30834, AT3G30836, AT3G30841, AT3G30847, AT3G30859, AT3G30867, AT3G30875,
AT3G31365, AT3G31367, AT3G31430, AT3G31450, AT3G31903, AT3G31960, AT3G31980, AT3G32021, AT3G32030, AT3G32036, AT3G32040, AT3G32050, AT3G32140, AT3G32160, AT3G32164, AT3G32180, AT3G32387, AT3G32389, AT3G32445, AT3G32455, AT3G32897, AT3G32899, AT3G32904, AT3G32912, AT3G32917,
AT3G32975, AT3G32980, AT3G33009, AT3G33055, AT3G33058, AT3G33115, AT3G33169, AT3G33575, AT3G33595, AT3G42100, AT3G42110, AT3G42140, AT3G42160, AT3G42190, AT3G42200, AT3G42203, AT3G42206, AT3G42220, AT3G42233, AT3G42240, AT3G42245, AT3G42280, AT3G42310, AT3G42316, AT3G42320,
AT3G42380, AT3G42400, AT3G42433, AT3G42434, AT3G42440, AT3G42460, AT3G42542, AT3G42550, AT3G42557, AT3G42560, AT3G42570, AT3G42590, AT3G42600, AT3G42622, AT3G42626, AT3G42646, AT3G42690, AT3G42700, AT3G42710, AT3G42712, AT3G42717, AT3G42720, AT3G42791, AT3G42798, AT3G42806,
AT3G42810, AT3G42860, AT3G42886, AT3G42900, AT3G42910, AT3G42922, AT3G42970, AT3G42980, AT3G43005, AT3G43020, AT3G43050, AT3G43070, AT3G43080, AT3G43090, AT3G43110, AT3G43128, AT3G43146, AT3G43158, AT3G43175, AT3G43180, AT3G43205, AT3G43220, AT3G43260, AT3G43270, AT3G43310,
AT3G43320, AT3G43330, AT3G43352, AT3G43360, AT3G43400, AT3G43420, AT3G43425, AT3G43430, AT3G43432, AT3G43442, AT3G43485, AT3G43490, AT3G43520, AT3G43540, AT3G43550, AT3G43572, AT3G43573, AT3G43575, AT3G43580, AT3G43583, AT3G43586, AT3G43590, AT3G43623, AT3G43654, AT3G43657,
AT3G43660, AT3G43670, AT3G43710, AT3G43730, AT3G43740, AT3G43820, AT3G43826, AT3G43830, AT3G43833, AT3G43840, AT3G43850, AT3G43880, AT3G43890, AT3G43900, AT3G43910, AT3G43930, AT3G43940, AT3G43950, AT3G43960, AT3G44000, AT3G44005, AT3G44080, AT3G44091, AT3G44140, AT3G44160,
AT3G44170, AT3G44175, AT3G44190, AT3G44220, AT3G44240, AT3G44245, AT3G44262, AT3G44280, AT3G44325, AT3G44326, AT3G44370, AT3G44380, AT3G44450, AT3G44510, AT3G44610, AT3G44640, AT3G44710, AT3G44713, AT3G44718, AT3G44740, AT3G44783, AT3G44805, AT3G44810, AT3G44830, AT3G44935,
AT3G44940, AT3G44950, AT3G44955, AT3G44970, AT3G44980, AT3G45020, AT3G45070, AT3G45080, AT3G45093, AT3G45110, AT3G45120, AT3G45180, AT3G45190, AT3G45210, AT3G45230, AT3G45243, AT3G45245, AT3G45248, AT3G45252, AT3G45275, AT3G45285, AT3G45330, AT3G45390, AT3G45460, AT3G45530,
AT3G45555, AT3G45570, AT3G45620, AT3G45660, AT3G45690, AT3G45710, AT3G45740, AT3G45755, AT3G45800, AT3G45810, AT3G45820, AT3G45840, AT3G45935, AT3G45955, AT3G46110, AT3G46170, AT3G46186, AT3G46190, AT3G46206, AT3G46260, AT3G46270, AT3G46280, AT3G46300, AT3G46340, AT3G46360,
AT3G46370, AT3G46410, AT3G46420, AT3G46470, AT3G46500, AT3G46570, AT3G46690, AT3G46700, AT3G46770, AT3G46800, AT3G46860, AT3G46890, AT3G46901, AT3G46904, AT3G46910, AT3G46911, AT3G46950, AT3G46960, AT3G47010, AT3G47170, AT3G47240, AT3G47250, AT3G47280, AT3G47295, AT3G47341,
AT3G47400, AT3G47530, AT3G47610, AT3G47630, AT3G47840, AT3G47920, AT3G47965, AT3G47980, AT3G48030, AT3G48180, AT3G48195, AT3G48205, AT3G48209, AT3G48210, AT3G48230, AT3G48237, AT3G48275, AT3G48370, AT3G48380, AT3G48400, AT3G48460, AT3G48515, AT3G48550, AT3G48570, AT3G48600,
AT3G48640, AT3G48650, AT3G48660, AT3G48745, AT3G48760, AT3G48770, AT3G48790, AT3G48860, AT3G48900, AT3G48940, AT3G48950, AT3G48970, AT3G48980, AT3G49040, AT3G49055, AT3G49060, AT3G49115, AT3G49200, AT3G49210, AT3G49220, AT3G49230, AT3G49270, AT3G49350, AT3G49400, AT3G49480,
AT3G49520, AT3G49610, AT3G49645, AT3G49650, AT3G49710, AT3G49744, AT3G49790, AT3G49800, AT3G49830, AT3G49930, AT3G49960, AT3G49970, AT3G50020, AT3G50030, AT3G50040, AT3G50123, AT3G50140, AT3G50150, AT3G50160, AT3G50230, AT3G50280, AT3G50290, AT3G50337, AT3G50340, AT3G50350,
AT3G50505, AT3G50520, AT3G50560, AT3G50580, AT3G50651, AT3G50665, AT3G50674, AT3G50690, AT3G50695, AT3G50720, AT3G50780, AT3G50800, AT3G50810, AT3G50840, AT3G51010, AT3G51020, AT3G51050, AT3G51057, AT3G51070, AT3G51150, AT3G51171, AT3G51190, AT3G51200, AT3G51210, AT3G51290,
AT3G51330, AT3G51400, AT3G51410, AT3G51450, AT3G51540, AT3G51620, AT3G51660, AT3G51670, AT3G51710, AT3G51720, AT3G51760, AT3G51950, AT3G52003, AT3G52030, AT3G52060, AT3G52100, AT3G52170, AT3G52210, AT3G52260, AT3G52350, AT3G52360, AT3G52390, AT3G52470, AT3G52480, AT3G52490,
AT3G52520, AT3G52530, AT3G52535, AT3G52550, AT3G52561, AT3G52565, AT3G52630, AT3G52680, AT3G52700, AT3G52742, AT3G52748, AT3G52800, AT3G52920, AT3G52960, AT3G53010, AT3G53080, AT3G53140, AT3G53190, AT3G53235, AT3G53250, AT3G53270, AT3G53310, AT3G53360, AT3G53400, AT3G53402,
AT3G53550, AT3G53611, AT3G53630, AT3G53680, AT3G53740, AT3G53820, AT3G53830, AT3G53910, AT3G53930, AT3G53990, AT3G54000, AT3G54070, AT3G54190, AT3G54240, AT3G54290, AT3G54400, AT3G54410, AT3G54450, AT3G54570, AT3G54680, AT3G54740, AT3G54760, AT3G54780, AT3G54800, AT3G54925,
AT3G55020, AT3G55060, AT3G55140, AT3G55180, AT3G55240, AT3G55252, AT3G55254, AT3G55290, AT3G55390, AT3G55420, AT3G55520, AT3G55550, AT3G55566, AT3G55580, AT3G55650, AT3G55665, AT3G55680, AT3G55700, AT3G55710, AT3G55720, AT3G55840, AT3G55920, AT3G56030, AT3G56060, AT3G56200,
AT3G56210, AT3G56230, AT3G56250, AT3G56260, AT3G56277, AT3G56280, AT3G56350, AT3G56360, AT3G56370, AT3G56390, AT3G56408, AT3G56480, AT3G56500, AT3G56590, AT3G56600, AT3G56610, AT3G56720, AT3G56740, AT3G56760, AT3G56770, AT3G56880, AT3G56900, AT3G57000, AT3G57010, AT3G57030,
AT3G57120, AT3G57210, AT3G57380, AT3G57400, AT3G57450, AT3G57460, AT3G57500, AT3G57630, AT3G57680, AT3G57780, AT3G57790, AT3G57800, AT3G57840, AT3G57900, AT3G57940, AT3G57950, AT3G58000, AT3G58060, AT3G58140, AT3G58165, AT3G58193, AT3G58510, AT3G58590, AT3G58610, AT3G58640,
AT3G58670, AT3G58720, AT3G58730, AT3G58770, AT3G58800, AT3G59000, AT3G59020, AT3G59068, AT3G59210, AT3G59230, AT3G59240, AT3G59310, AT3G59320, AT3G59370, AT3G59415, AT3G59455, AT3G59580, AT3G59590, AT3G59650, AT3G59670, AT3G59680, AT3G59730, AT3G59765, AT3G59850, AT3G59890,
AT3G59923, AT3G60040, AT3G60080, AT3G60090, AT3G60110, AT3G60260, AT3G60310, AT3G60320, AT3G60380, AT3G60470, AT3G60540, AT3G60560, AT3G60660, AT3G60670, AT3G60680, AT3G60690, AT3G60730, AT3G60910, AT3G60960, AT3G60961, AT3G60972, AT3G60990, AT3G61118, AT3G61160, AT3G61270,
AT3G61280, AT3G61290, AT3G61300, AT3G61389, AT3G61400, AT3G61410, AT3G61480, AT3G61500, AT3G61670, AT3G61680, AT3G61690, AT3G61700, AT3G61715, AT3G61723, AT3G61750, AT3G61790, AT3G61810, AT3G61825, AT3G61826, AT3G61840, AT3G61898, AT3G61900, AT3G61930, AT3G61962, AT3G62000,
AT3G62097, AT3G62110, AT3G62120, AT3G62140, AT3G62260, AT3G62270, AT3G62280, AT3G62310, AT3G62336, AT3G62490, AT3G62499, AT3G62510, AT3G62550, AT3G62570, AT3G62590, AT3G62620, AT3G62630, AT3G62650, AT3G62820, AT3G62860, AT3G62900, AT3G62907, AT3G62940, AT3G62950, AT3G62960,
AT3G62970, AT3G62988, AT3G63070, AT3G63210, AT3G63233, AT3G63240, AT3G63480, AT4G00165, AT4G00170, AT4G00200, AT4G00225, AT4G00305, AT4G00390, AT4G00420, AT4G00752, AT4G00755, AT4G00810, AT4G00840, AT4G00872, AT4G00890, AT4G00891, AT4G00905, AT4G00940, AT4G00955, AT4G01090,
AT4G01110, AT4G01260, AT4G01280, AT4G01330, AT4G01335, AT4G01350, AT4G01380, AT4G01455, AT4G01460, AT4G01516, AT4G01530, AT4G01650, AT4G01671, AT4G01700, AT4G01730, AT4G01740, AT4G01860, AT4G01865, AT4G01890, AT4G01895, AT4G01920, AT4G01925, AT4G02005, AT4G02030, AT4G02100,
AT4G02110, AT4G02170, AT4G02320, AT4G02325, AT4G02340, AT4G02420, AT4G02480, AT4G02487, AT4G02540, AT4G02620, AT4G02660, AT4G02690, AT4G02715, AT4G02733, AT4G02760, AT4G02830, AT4G02850, AT4G02860, AT4G02880, AT4G02900, AT4G02910, AT4G02920, AT4G02930, AT4G03000, AT4G03010,
AT4G03020, AT4G03038, AT4G03290, AT4G03376, AT4G03420, AT4G03470, AT4G03500, AT4G03505, AT4G03565, AT4G03566, AT4G03570, AT4G03580, AT4G03635, AT4G03660, AT4G03695, AT4G03740, AT4G03810, AT4G03813, AT4G03816, AT4G03823, AT4G03824, AT4G03827, AT4G03873, AT4G03876, AT4G03890,
AT4G03914, AT4G03916, AT4G03950, AT4G04077, AT4G04130, AT4G04150, AT4G04200, AT4G04255, AT4G04260, AT4G04293, AT4G04296, AT4G04316, AT4G04340, AT4G04390, AT4G04392, AT4G04423, AT4G04426, AT4G04495, AT4G04520, AT4G04525, AT4G04545, AT4G04590, AT4G04601, AT4G04630, AT4G04635,
AT4G04660, AT4G04693, AT4G04730, AT4G04745, AT4G04750, AT4G04760, AT4G04880, AT4G04953, AT4G04957, AT4G04960, AT4G04985, AT4G04990, AT4G05049, AT4G05070, AT4G05087, AT4G05095, AT4G05150, AT4G05160, AT4G05170, AT4G05220, AT4G05270, AT4G05280, AT4G05340, AT4G05470, AT4G05475,
AT4G05490, AT4G05497, AT4G05500, AT4G05510, AT4G05550, AT4G05553, AT4G05556, AT4G05583, AT4G05584, AT4G05585, AT4G05586, AT4G05590, AT4G05594, AT4G05630, AT4G05632, AT4G06498, AT4G06522, AT4G06523, AT4G06525, AT4G06535, AT4G06547, AT4G06549, AT4G06553, AT4G06568, AT4G06571,
AT4G06572, AT4G06595, AT4G06597, AT4G06616, AT4G06619, AT4G06630, AT4G06632, AT4G06636, AT4G06637, AT4G06639, AT4G06646, AT4G06674, AT4G06676, AT4G06688, AT4G06692, AT4G06697, AT4G06700, AT4G06742, AT4G06744, AT4G06748, AT4G06750, AT4G06752, AT4G07031, AT4G07324, AT4G07331,
AT4G07340, AT4G07380, AT4G07390, AT4G07430, AT4G07454, AT4G07470, AT4G07507, AT4G07515, AT4G07524, AT4G07664, AT4G07770, AT4G07780, AT4G07786, AT4G07790, AT4G07795, AT4G07800, AT4G07803, AT4G07812, AT4G07820, AT4G07825, AT4G07862, AT4G07869, AT4G07915, AT4G07917, AT4G07945,
AT4G07950, AT4G07965, AT4G07990, AT4G08022, AT4G08033, AT4G08038, AT4G08039, AT4G08090, AT4G08091, AT4G08093, AT4G08094, AT4G08095, AT4G08098, AT4G08134, AT4G08135, AT4G08136, AT4G08145, AT4G08151, AT4G08160, AT4G08190, AT4G08200, AT4G08230, AT4G08240, AT4G08250, AT4G08260,
AT4G08262, AT4G08263, AT4G08267, AT4G08270, AT4G08275, AT4G08336, AT4G08340, AT4G08347, AT4G08370, AT4G08455, AT4G08510, AT4G08530, AT4G08540, AT4G08550, AT4G08570, AT4G08580, AT4G08596, AT4G08630, AT4G08645, AT4G08655, AT4G08680, AT4G08691, AT4G08740, AT4G08780, AT4G08790,
AT4G08830, AT4G08867, AT4G08869, AT4G08871, AT4G08872, AT4G08874, AT4G08876, AT4G08878, AT4G08910, AT4G08945, AT4G08949, AT4G08956, AT4G08967, AT4G08995, AT4G09060, AT4G09070, AT4G09090, AT4G09100, AT4G09120, AT4G09150, AT4G09170, AT4G09190, AT4G09316, AT4G09470, AT4G09500,
AT4G09520, AT4G09560, AT4G09565, AT4G09620, AT4G09625, AT4G09644, AT4G09660, AT4G09670, AT4G09690, AT4G09731, AT4G09760, AT4G09790, AT4G09810, AT4G09830, AT4G09875, AT4G09880, AT4G09890, AT4G09930, AT4G09987, AT4G10030, AT4G10050, AT4G10110, AT4G10112, AT4G10150, AT4G10160,
AT4G10200, AT4G10210, AT4G10220, AT4G10290, AT4G10300, AT4G10320, AT4G10330, AT4G10370, AT4G10390, AT4G10450, AT4G10470, AT4G10480, AT4G10490, AT4G10530, AT4G10613, AT4G10630, AT4G10680, AT4G10700, AT4G10860, AT4G10865, AT4G10870, AT4G10890, AT4G10895, AT4G10910, AT4G10940,
AT4G10950, AT4G10970, AT4G11020, AT4G11030, AT4G11040, AT4G11170, AT4G11175, AT4G11180, AT4G11190, AT4G11200, AT4G11210, AT4G11213, AT4G11290, AT4G11310, AT4G11320, AT4G11340, AT4G11393, AT4G11540, AT4G11550, AT4G11560, AT4G11610, AT4G11630, AT4G11642, AT4G11670, AT4G11745,
AT4G11790, AT4G11810, AT4G11845, AT4G11870, AT4G11876, AT4G11910, AT4G11930, AT4G11950, AT4G11970, AT4G11990, AT4G12050, AT4G12090, AT4G12100, AT4G12140, AT4G12260, AT4G12290, AT4G12360, AT4G12410, AT4G12432, AT4G12450, AT4G12490, AT4G12520, AT4G12530, AT4G12740, AT4G12820,
AT4G12870, AT4G12915, AT4G12930, AT4G12950, AT4G12980, AT4G12990, AT4G13040, AT4G13050, AT4G13100, AT4G13110, AT4G13180, AT4G13190, AT4G13200, AT4G13215, AT4G13220, AT4G13230, AT4G13245, AT4G13270, AT4G13400, AT4G13442, AT4G13450, AT4G13455, AT4G13490, AT4G13495, AT4G13505,
AT4G13540, AT4G13550, AT4G13575, AT4G13580, AT4G13600, AT4G13611, AT4G13615, AT4G13620, AT4G13710, AT4G13730, AT4G13760, AT4G13790, AT4G13840, AT4G13885, AT4G13968, AT4G14000, AT4G14020, AT4G14050, AT4G14060, AT4G14135, AT4G14165, AT4G14251, AT4G14330, AT4G14350, AT4G14358,
AT4G14368, AT4G14380, AT4G14470, AT4G14490, AT4G14500, AT4G14615, AT4G14620, AT4G14622, AT4G14650, AT4G14695, AT4G14740, AT4G14746, AT4G14780, AT4G14819, AT4G14900, AT4G14930, AT4G14970, AT4G14980, AT4G14990, AT4G15040, AT4G15053, AT4G15056, AT4G15060, AT4G15061, AT4G15080,
AT4G15150, AT4G15160, AT4G15270, AT4G15390, AT4G15430, AT4G15460, AT4G15520, AT4G15563, AT4G15590, AT4G15610, AT4G15620, AT4G15630, AT4G15660, AT4G15690, AT4G15700, AT4G15710, AT4G15715, AT4G15720, AT4G15750, AT4G15765, AT4G15953, AT4G15960, AT4G15970, AT4G15975, AT4G15980,
AT4G15990, AT4G16024, AT4G16070, AT4G16080, AT4G16105, AT4G16140, AT4G16146, AT4G16150, AT4G16180, AT4G16200, AT4G16220, AT4G16230, AT4G16240, AT4G16270, AT4G16330, AT4G16380, AT4G16444, AT4G16447, AT4G16450, AT4G16490, AT4G16500, AT4G16510, AT4G16540, AT4G16560, AT4G16563,
AT4G16610, AT4G16640, AT4G16670, AT4G16745, AT4G16750, AT4G16765, AT4G16770, AT4G16810, AT4G16830, AT4G16935, AT4G16970, AT4G17000, AT4G17010, AT4G17080, AT4G17098, AT4G17260, AT4G17280, AT4G17350, AT4G17410, AT4G17440, AT4G17453, AT4G17470, AT4G17486, AT4G17505, AT4G17520,
AT4G17670, AT4G17680, AT4G17690, AT4G17700, AT4G17718, AT4G17765, AT4G17790, AT4G17800, AT4G17810, AT4G17830, AT4G17850, AT4G17860, AT4G17900, AT4G17920, AT4G17960, AT4G17998, AT4G18000, AT4G18030, AT4G18180, AT4G18250, AT4G18260, AT4G18282, AT4G18335, AT4G18380, AT4G18425,
AT4G18500, AT4G18530, AT4G18540, AT4G18570, AT4G18580, AT4G18650, AT4G18660, AT4G18670, AT4G18690, AT4G18815, AT4G18823, AT4G18870, AT4G18900, AT4G18940, AT4G18950, AT4G19050, AT4G19110, AT4G19112, AT4G19150, AT4G19160, AT4G19190, AT4G19220, AT4G19239, AT4G19370, AT4G19380,
AT4G19400, AT4G19410, AT4G19420, AT4G19430, AT4G19450, AT4G19460, AT4G19500, AT4G19510, AT4G19520, AT4G19530, AT4G19633, AT4G19670, AT4G19720, AT4G19730, AT4G19740, AT4G19750, AT4G19760, AT4G19780, AT4G19800, AT4G19860, AT4G19920, AT4G19925, AT4G19940, AT4G19970, AT4G20000,
AT4G20006, AT4G20030, AT4G20200, AT4G20220, AT4G20230, AT4G20250, AT4G20320, AT4G20325, AT4G20390, AT4G20450, AT4G20460, AT4G20470, AT4G20730, AT4G20790, AT4G20820, AT4G20840, AT4G20860, AT4G21060, AT4G21213, AT4G21215, AT4G21216, AT4G21260, AT4G21323, AT4G21360, AT4G21363,
AT4G21366, AT4G21437, AT4G21445, AT4G21450, AT4G21500, AT4G21520, AT4G21580, AT4G21620, AT4G21630, AT4G21640, AT4G21650, AT4G21700, AT4G21740, AT4G21745, AT4G21820, AT4G21890, AT4G21895, AT4G21910, AT4G21920, AT4G21930, AT4G21950, AT4G21970, AT4G22000, AT4G22050, AT4G22120,
AT4G22170, AT4G22190, AT4G22212, AT4G22214, AT4G22217, AT4G22233, AT4G22265, AT4G22290, AT4G22320, AT4G22380, AT4G22400, AT4G22460, AT4G22485, AT4G22513, AT4G22545, AT4G22580, AT4G22592, AT4G22610, AT4G22620, AT4G22650, AT4G22750, AT4G22758, AT4G22760, AT4G22770, AT4G22785,
AT4G22790, AT4G22800, AT4G22810, AT4G22820, AT4G22830, AT4G22860, AT4G22870, AT4G22940, AT4G22980, AT4G23000, AT4G23030, AT4G23040, AT4G23050, AT4G23090, AT4G23103, AT4G23110, AT4G23120, AT4G23364, AT4G23390, AT4G23420, AT4G23432, AT4G23493, AT4G23500, AT4G23540, AT4G23590,
AT4G23670, AT4G23680, AT4G23720, AT4G23730, AT4G23740, AT4G23760, AT4G23770, AT4G23870, AT4G23882, AT4G23970, AT4G24015, AT4G24025, AT4G24050, AT4G24060, AT4G24100, AT4G24130, AT4G24140, AT4G24175, AT4G24204, AT4G24275, AT4G24300, AT4G24310, AT4G24350, AT4G24380, AT4G24410,
AT4G24420, AT4G24710, AT4G24760, AT4G24780, AT4G24790, AT4G24830, AT4G24920, AT4G24930, AT4G24950, AT4G24970, AT4G24973, AT4G25020, AT4G25030, AT4G25250, AT4G25300, AT4G25310, AT4G25400, AT4G25410, AT4G25433, AT4G25610, AT4G25620, AT4G25690, AT4G25780, AT4G25800, AT4G25845,
AT4G25870, AT4G26055, AT4G26120, AT4G26180, AT4G26190, AT4G26210, AT4G26225, AT4G26255, AT4G26380, AT4G26390, AT4G26470, AT4G26485, AT4G26630, AT4G26650, AT4G26660, AT4G26710, AT4G26810, AT4G26880, AT4G26910, AT4G26990, AT4G27090, AT4G27100, AT4G27220, AT4G27240, AT4G27250,
AT4G27270, AT4G27290, AT4G27300, AT4G27340, AT4G27360, AT4G27415, AT4G27450, AT4G27480, AT4G27595, AT4G27657, AT4G27660, AT4G27740, AT4G27810, AT4G27840, AT4G27850, AT4G27870, AT4G27900, AT4G28085, AT4G28160, AT4G28180, AT4G28230, AT4G28260, AT4G28290, AT4G28300, AT4G28330,
AT4G28370, AT4G28410, AT4G28450, AT4G28460, AT4G28650, AT4G28703, AT4G28770, AT4G28790, AT4G28830, AT4G28840, AT4G28890, AT4G28940, AT4G28960, AT4G29030, AT4G29070, AT4G29090, AT4G29100, AT4G29103, AT4G29120, AT4G29240, AT4G29250, AT4G29270, AT4G29276, AT4G29281, AT4G29310,
AT4G29440, AT4G29550, AT4G29570, AT4G29580, AT4G29620, AT4G29630, AT4G29640, AT4G29650, AT4G29680, AT4G29690, AT4G29700, AT4G29710, AT4G29750, AT4G29870, AT4G29905, AT4G29920, AT4G29930, AT4G29950, AT4G30010, AT4G30020, AT4G30030, AT4G30060, AT4G30072, AT4G30090, AT4G30097,
AT4G30170, AT4G30180, AT4G30230, AT4G30250, AT4G30260, AT4G30320, AT4G30350, AT4G30390, AT4G30400, AT4G30410, AT4G30450, AT4G30460, AT4G30600, AT4G30662, AT4G30670, AT4G30690, AT4G30760, AT4G30780, AT4G30910, AT4G30975, AT4G30990, AT4G31100, AT4G31230, AT4G31320, AT4G31330,
AT4G31340, AT4G31351, AT4G31470, AT4G31510, AT4G31570, AT4G31630, AT4G31640, AT4G31650, AT4G31680, AT4G31740, AT4G31810, AT4G31875, AT4G31890, AT4G31930, AT4G31960, AT4G32020, AT4G32090, AT4G32100, AT4G32105, AT4G32160, AT4G32240, AT4G32285, AT4G32290, AT4G32295, AT4G32330,
AT4G32340, AT4G32342, AT4G32375, AT4G32460, AT4G32475, AT4G32480, AT4G32510, AT4G32530, AT4G32560, AT4G32620, AT4G32640, AT4G32700, AT4G32750, AT4G32790, AT4G32800, AT4G32860, AT4G32900, AT4G32915, AT4G32920, AT4G32924, AT4G32950, AT4G32990, AT4G33040, AT4G33070, AT4G33080,
AT4G33160, AT4G33180, AT4G33230, AT4G33290, AT4G33310, AT4G33390, AT4G33660, AT4G33720, AT4G33730, AT4G33740, AT4G33770, AT4G33780, AT4G33870, AT4G33890, AT4G33905, AT4G33960, AT4G33980, AT4G33985, AT4G34035, AT4G34090, AT4G34170, AT4G34220, AT4G34320, AT4G34380, AT4G34450,
AT4G34480, AT4G34555, AT4G34560, AT4G34588, AT4G34600, AT4G34660, AT4G34670, AT4G34760, AT4G34770, AT4G34790, AT4G34800, AT4G34960, AT4G35070, AT4G35080, AT4G35130, AT4G35160, AT4G35170, AT4G35220, AT4G35240, AT4G35270, AT4G35410, AT4G35610, AT4G35670, AT4G35690, AT4G35710,
AT4G35785, AT4G35850, AT4G35905, AT4G35987, AT4G36080, AT4G36180, AT4G36230, AT4G36245, AT4G36268, AT4G36370, AT4G36500, AT4G36550, AT4G36560, AT4G36590, AT4G36600, AT4G36640, AT4G36700, AT4G36790, AT4G36850, AT4G36860, AT4G36925, AT4G36960, AT4G36970, AT4G36988, AT4G37020,
AT4G37080, AT4G37090, AT4G37100, AT4G37175, AT4G37180, AT4G37235, AT4G37240, AT4G37250, AT4G37280, AT4G37290, AT4G37380, AT4G37510, AT4G37520, AT4G37530, AT4G37553, AT4G37570, AT4G37620, AT4G37660, AT4G37690, AT4G37700, AT4G37820, AT4G37860, AT4G37950, AT4G38030, AT4G38040,
AT4G38080, AT4G38215, AT4G38225, AT4G38340, AT4G38520, AT4G38660, AT4G38810, AT4G38860, AT4G38900, AT4G39020, AT4G39040, AT4G39060, AT4G39140, AT4G39170, AT4G39190, AT4G39195, AT4G39270, AT4G39280, AT4G39345, AT4G39404, AT4G39420, AT4G39580, AT4G39600, AT4G39720, AT4G39753,
AT4G39760, AT4G39780, AT4G39795, AT4G39820, AT4G39840, AT4G39860, AT4G39900, AT4G40011, AT4G40050, AT4G40065, AT4G40080, AT5G01015, AT5G01030, AT5G01075, AT5G01090, AT5G01170, AT5G01200, AT5G01210, AT5G01215, AT5G01230, AT5G01250, AT5G01260, AT5G01280, AT5G01300, AT5G01320,
AT5G01365, AT5G01380, AT5G01390, AT5G01445, AT5G01660, AT5G01710, AT5G01712, AT5G01740, AT5G01750, AT5G01760, AT5G01790, AT5G01849, AT5G01850, AT5G01880, AT5G01910, AT5G02080, AT5G02170, AT5G02180, AT5G02220, AT5G02230, AT5G02240, AT5G02330, AT5G02350, AT5G02360, AT5G02420,
AT5G02460, AT5G02480, AT5G02530, AT5G02540, AT5G02590, AT5G02615, AT5G02640, AT5G02650, AT5G02710, AT5G02860, AT5G02890, AT5G02930, AT5G02990, AT5G03010, AT5G03030, AT5G03060, AT5G03110, AT5G03130, AT5G03140, AT5G03220, AT5G03310, AT5G03345, AT5G03370, AT5G03420, AT5G03430,
AT5G03435, AT5G03500, AT5G03510, AT5G03550, AT5G03590, AT5G03640, AT5G03660, AT5G03668, AT5G03700, AT5G03750, AT5G03830, AT5G03837, AT5G03880, AT5G03930, AT5G03980, AT5G03990, AT5G03995, AT5G04020, AT5G04090, AT5G04120, AT5G04250, AT5G04267, AT5G04270, AT5G04310, AT5G04350,
AT5G04386, AT5G04440, AT5G04480, AT5G04500, AT5G04520, AT5G04750, AT5G04780, AT5G04830, AT5G04860, AT5G04910, AT5G04960, AT5G04970, AT5G04980, AT5G05020, AT5G05050, AT5G05060, AT5G05070, AT5G05113, AT5G05130, AT5G05230, AT5G05250, AT5G05280, AT5G05282, AT5G05310, AT5G05350,
AT5G05360, AT5G05450, AT5G05570, AT5G05598, AT5G05650, AT5G05657, AT5G05790, AT5G05840, AT5G05890, AT5G05900, AT5G05965, AT5G06040, AT5G06050, AT5G06060, AT5G06125, AT5G06180, AT5G06210, AT5G06278, AT5G06280, AT5G06370, AT5G06400, AT5G06490, AT5G06570, AT5G06634, AT5G06660,
AT5G06770, AT5G06800, AT5G06890, AT5G07020, AT5G07030, AT5G07150, AT5G07152, AT5G07160, AT5G07215, AT5G07225, AT5G07322, AT5G07400, AT5G07410, AT5G07420, AT5G07571, AT5G07580, AT5G07650, AT5G07670, AT5G07675, AT5G07685, AT5G07730, AT5G07770, AT5G07800, AT5G07810, AT5G07820,
AT5G07940, AT5G07970, AT5G08060, AT5G08075, AT5G08110, AT5G08180, AT5G08200, AT5G08240, AT5G08270, AT5G08390, AT5G08430, AT5G08440, AT5G08450, AT5G08505, AT5G08510, AT5G08520, AT5G08570, AT5G08630, AT5G08650, AT5G08660, AT5G08695, AT5G08760, AT5G09225, AT5G09340, AT5G09345,
AT5G09430, AT5G09460, AT5G09461, AT5G09462, AT5G09463, AT5G09490, AT5G09760, AT5G09780, AT5G09820, AT5G09850, AT5G09876, AT5G09880, AT5G09960, AT5G09975, AT5G10010, AT5G10020, AT5G10040, AT5G10110, AT5G10130, AT5G10190, AT5G10235, AT5G10278, AT5G10310, AT5G10504, AT5G10540,
AT5G10560, AT5G10570, AT5G10590, AT5G10730, AT5G10750, AT5G10770, AT5G10780, AT5G10920, AT5G10946, AT5G10950, AT5G10960, AT5G10990, AT5G11000, AT5G11080, AT5G11090, AT5G11225, AT5G11230, AT5G11242, AT5G11310, AT5G11325, AT5G11360, AT5G11460, AT5G11550, AT5G11570, AT5G11580,
AT5G11600, AT5G11610, AT5G11640, AT5G11680, AT5G11730, AT5G11850, AT5G11930, AT5G11940, AT5G11970, AT5G12000, AT5G12040, AT5G12060, AT5G12220, AT5G12323, AT5G12360, AT5G12880, AT5G12900, AT5G12910, AT5G12920, AT5G12940, AT5G12950, AT5G12980, AT5G13070, AT5G13100, AT5G13140
